# U6 2'-O-snRNA methylation

Organism: Gallus gallus
Source: Gene Ontology annotations
Aspect: biological process
Evidence codes: IEA electronic annotation

The posttranscriptional addition a methyl group to the 2'-oxygen atom of a nucleotide residue in an U6 snRNA molecule.

Genes annotated directly (1):
- LARP7 (La ribonucleoprotein domain family member 7): involved in, IEA

Identifier: GO:1990438
Parent terms: is a snRNA 2'-O-methylation
